# NCIH2126

Organism: Homo sapiens
Source: Harmonizome dataset CCLE Cell Line Gene Expression Profiles
Set type: cell line
Association: gene-cell line associations by differential expression of gene across cell lines
Measurement: gene expression by microarray

High expression (474):
BDKRB2, RHOV, FURIN, TMEM139, MYH16, TTLL13, PTGES, FZD10, HGSNAT, OCRL, GOLGA5, CSNK1E, CNNM4, COG6, SMOX, P2RY6, LGSN, ALDH3B1, CDNF, CTSL, FNDC3A, NCCRP1, STEAP4, CATSPERB, FAM174B,
CREG2, TTYH1, BPIFA2, SYCE3, SYT5, KLHL2, MXRA5, SPRYD3, DMRTC2, EFCAB14, GSTK1, PRKAB1, TMED10, CASP9, ARNT2, OPN3, FGA, SLC1A6, PISD, NUCB1, INSL4, PHKA1, ETS2, TACC2, SLC16A14,
LYNX1, TMED3, SMOC1, CNNM1, TM9SF1, TRIP11, URB1, LYG1, TRIM17, TDRD5, C2CD2, APH1B, PDE4D, YIF1A, TSKU, CMTM4, TYMP, TGIF1, VIPR2, KCNK15, YIPF6, SLC16A4, OGFOD3, NRAD1, S100A9,
SMARCA1, SLURP1, TMEM53, SMPDL3B, SETD3, ACOT4, ARSA, PPFIA3, TC2N, TBC1D8B, CCNJL, PSCA, PTP4A1, LINC01554, ESX1, LINC00319, CRIPAK, GLUL, SPIRE2, EML2, HFE, VPS33B, ABHD17C, PIM3, GPR153,
BPIFB4, TXNDC12, CITED4, IL13RA1, TMPRSS13, GCN1, CNPY2, LOC728730, TDRD9, GLIPR1L1, ZG16, AMDHD1, SGPP1, LPGAT1, COG7, SIK1, SELENOS, TSPAN1, GOLM1, IRS2, DSCAM-AS1, SLC2A10, RFPL3S, FBXO24, EXD3,
ERGIC3, FLVCR2, ARHGAP42, DYNC2I1, CACNB2, CDH5, CRTC3, TMEM147, MIGA1, GCNT3, SERHL2, ZNF710, KICS2, POR, MAFK, KLK8, SLC45A4, PPCS, SURF1, PRKAG1, CES4A, CPM, SHISA6, EFNA1, TFF1,
SNX27, TNNI3, MINAR1, CHMP2A, ARCN1, PEX11A, PPT1, FGG, UPK3A, NR4A2, FUCA1, MGAT4A, ADCK1, ZNF449, NANS, CCN5, PP14571, DPAGT1, PKD1L2, USP8, MSMB, MCEE, ARPIN, BCAS1, FRY-AS1,
LSMEM1, HMGB3, ELAPOR1, MUC1, HMGA1P4, ATP6V1B1, RDX, CDC42BPB, PSG3, PLD1, LBP, ELF3, ANKRD29, NSUN7, ARHGEF38, MON2, ATP7A, LLGL2, PTPRS, ANKRD13C, EPAS1, ATRAID, SURF4, ZNF341, PIP,
BBOF1, PCYOX1, SPTSSA, IFT27, EDEM2, DNASE1L1, CYP1B1-AS1, GOLGA2, ZNF839, P2RX4, NAIF1, IGFL1, CD99L2, KLHL27, GM2A, CCDC17, PIGF, GRAMD2A, PRTG, TDRKH, KRT83, BASP1-AS1, CPE, SLC7A5, YIPF2,
INHBB, GSTA3, ERLEC1, SMUG1, PYCR1, TMBIM6, SLC16A5, ATXN2, GPCPD1, HAL, RHBDL2, CMBL, INTS3, OCEL1, DICER1-AS1, BUD23, PACS1, TMEM205, LOC100506358, CDYL2, FFAR4, PPTC7, SRPRA, CPAMD8, ST3GAL4,
C1QTNF6, LCN12, MPZL2, GPR37, TMEM182, RBM7, ERMARD, CD300LD-AS1, LYPD3, MLH3, TIGD2, EFR3B, NPNT, ZNF202, NAT9, TM2D3, GALNT6, COPG1, TMEM59, GOLGA1, RBM47, UVSSA, FKBP11, LMTK3, BZW2,
RPN2, TP53I13, LOC100130502, NEAT1, NR2C1, SLC35F3, PDIA4, SLC35A2, KBTBD3, PLIN1, PRPF40B, KLHDC1, LIG3, HILPDA, CCL22, DNASE1, ATG14, MESD, HDDC3, NAGLU, NRDC, ADCY5, CCSER1, SLC39A11, CAB39,
HNRNPA0, UCN, GPRIN2, TJP3, CUL5, MAPK4, PLAAT4, KLK5, SLC29A3, TRIM31, BKGD, CNTNAP4, SRGAP1, RUNDC1, PGCKA1, CCNO, SLC15A1, SLC33A2, KRTCAP2, MUC5B, PTPRH, PPP1R3B, PON3, NTN5, PAFAH2,
RNF208, LIN7B, MUC16, SLC66A3, JAK1, PRSS27, NDUFAF1, SLC3A2, SUMF2, KASH5, APOB, ARRB1, SLC52A1, CRELD2, FAAH2, FKBP2, CLMN, COG3, DEFB126, TUFT1, TIRAP, LIPT1, PDXDC1, TFCP2, ASCC1,
ERG28, RORC, GSTM3, KIF13B, CIB1, TMEM179B, GALNT12, TENT5A, ZBTB42, AQP3, PPIB, FGB, S100P, CGA, RHOB, REEP6, B4GALT4, CHMP1B, DHRSX, TH, MAN2C1, RSKR, CYP4F8, HS6ST2, IER5L,
RPRD1B, RHPN2, MIA2, MAN2A2, PKHD1, ECH1, C11orf71, RND1, BASP1, BPIFA4P, RDH13, ABCG2, ATP2B1, LRRC23, ARL1, BPIFB1, FPGT, PCNX3, MAP3K4, RNF207, LOC100505666, TECPR2, B3GNT7, TRAF2, SEMA4C,
CRISPLD1, C20orf141, ABCC3, PANX3, SLC25A43, TFAP2C, LATS2, SPINT2, PRRC1, HEATR5A, TMEM61, HOXC11, GLE1, ATP6AP1, PIWIL2, SZT2, RCN3, SYTL2, RNF19A, TTC39C, PTPRF, TRPM4, MMGT1, ANGEL1, C2CD4A,
MAGIX, GCC1, LMO7, BATF, PDE6C, HOXC10, WDR20, RNF17, TMEM178A, EVA1C, NR4A1, SYT17, GUCY1B2, SETD7, ZNF691, DDX10, GOLPH3, CHID1, CUL7, UNC50, CCDC57, CD14, TSKS, TENT4B, VSTM2L,
ACP6, MYDGF, P4HB, RHCG, TAB3, SCP2, FXYD5, TMEM218, PWWP3B, SIN3B, CWH43, PITPNM1, PLAAT2, CIAO1, IFT20, BDKRB1, LTAP1, PTPN3, SSR4, S100A12, ICA1, PNKP, FAM110A, TP53INP2

Low expression (302):
HNRNPUL1 POLR2E RNF138 SLC66A2 GATA4 SEPTIN7 CHCHD3 ZHX1 RNASE2CP STON2 TXNL4A ZNF197 INVS MBD1 NIPA2 RIMS1 UBE3A MED16 BRCC3 PGLYRP3 INO80C RNF126 LIPJ RGS6 CCR8
STX1B KAT2B GTF3C1 C7orf57 TEX44 PCDHGC3 CRYGB ZNF37BP KCNJ11 CLEC5A DUSP21 PLVAP USP6NL ZNF668 NME7 ATP6V1H PRM3 ZNF776 LRRC36 FAM204A IZUMO1 RNF133 CDC34 ZNF271P NRG3
HAUS1 HOXD13 MANEA TPGS2 TGS1 LOC284837 CDH24 VTI1A UBE2B CTNNAL1 PRMT6 NTN1 CHD4 C9orf50 WDR18 PKLR CHRNA6 PITX3 HES5 CHRNA1 TRH SULT1B1 PRUNE2 CDK4 AP1S2
ITGAX AQP8 KLHL9 MBD2 ASB11 BUB3 MTR MYORG FXN VIL1 ZNF548 NDP LOC100128164 SEC22C ATP1A4 TSPYL4 LOC100507477 DIO3OS ARHGAP19-SLIT1 AICDA PCMT1 LPA LOC339666 WDR82 TXNL1
SASH3 H3C4 ARHGAP33 DENR TG LOC100507351 TRAF3IP2-AS1 WNT1 FASLG MALT1 NT5DC2 GSX1 HHLA2 PROK2 HNRNPL PFKM TTYH2 ACTN3 FSIP1 KIAA1328 INPP5F DEFA4 KCNIP4 MMP13 LOC285423
SRSF10 RAMP2 LIMD2 SS18L2 ALK TATDN2 ZNF527 HCN1 TDRD10 TMEM266 ZSWIM2 PHLPP2 HMCN2 ADAMTS9 MRPS6 RGS1 CLEC16A LOC100507419 DEFA6 EEA1 ADNP2 SLC16A11 ZNF264 PIK3C3 OR8D1
CENPL C18ORF21 COPS7B F10 GOLIM4 SLC71A1 HGF CYP2U1 ZNF22-AS1 ATP9B DCC CRMP1 REV3L KLHDC8A SLC7A13 LCN1 SLC39A14 GARIN3 PHLDB1 LOC100507006 CLCA1 MCMBP FAM3D KLF17 NRM
TUBGCP5 INKA2 HOATZ BLMH ZNF675 INMT CSPP1 GPSM1 MAP3K3 CCDC28B TRIM36 IVD ZNF107 TIMM13 SNX3 CRISP1 PIAS2 CAPSL GFOD1 CABP1 PINX1 ARMC1 THOC7 DNAJC18 IGHV3-23
LAG3 CACYBP TAGLN3 PCDHA3 DEGS1 SLCO1A2 ZNF585A PCDHB13 CYP2C8 LOC100507654 HTR3B DUSP7 ACSL6 UBE2I KYAT3 FOLH1 MRPL15 C12orf75 PTBP1 GABBR1 MYOG TIMM21 ADAM11 LOC100499489 LOC100289495
CPED1 RABGAP1L MEGF9 LINC00574 CFAP20 SPINDOC SMAD9 NSMAF CCNG1 FYN CELA3B SLC20A1 TRAC TRPM3 TAF3 CSN3 NDUFS4 KCNG2 PPIF MAGEL2 ZNF493 FADS3 KIF2A ZNF646 UBE2D2
TSPYL1 FAM149A GALNT1 RASL11B ECHDC1 FCN1 ATP5F1A NALF1 METTL15 ELP6 SHH TMEM39B TJAP1 GINS2 ARL6IP6 HNRNPH1 SEMG2 GPR82 LOC100506351 GNG5 KCNJ8 KRTAP4-12 DEFB129 GNAI2 EGR2
PPP1R2C ALDH9A1 MIER2 DDX39A STX2 ZNF91 ZNF683 FNIP1 SPRED1 DYM VN1R5 GAB4 PDZD4 UBE2V2 SIGLEC8 RAB29 LOC646268 CCDC88A PARD3B BOLL IL18RAP PDCD1 LINC00687 PDCD10 GTF2B
ALPK2 PAX3
